ETONOGESTREL
Homo sapiens, DSigDB

Evidence: PubChem bioassay activity

Targets (3):
- NR3C1 (nuclear receptor subfamily 3 group C member 1): Potency 0.379 uM
- ESR1 (estrogen receptor 1): Potency 1.8834 uM; Potency 2.3914 uM; Ratio Potency (uM) 3.12537 uM
- AR (androgen receptor): Ratio Potency (uM) 0.0072777 uM; Potency 0.0076 uM; Potency 0.0422 uM; Ratio Potency (uM) 0.816571 uM
